R406
Homo sapiens, DSigDB

Evidence: kinase inhibitor profiling, LINCS panel

Targets (194):
- AAK1: 12.0% of control activity at 1uM
- ABL1: 1.4% of control activity at 1uM
- ABL2: 4.4% of control activity at 1uM
- ALK: 0.2% of control activity at 1uM
- ANKK1: 13.0% of control activity at 1uM
- AURKA (aurora kinase A): 3.6% of control activity at 1uM
- AURKB: 0.5% of control activity at 1uM
- AURKC: 0.3% of control activity at 1uM
- AXL: 0.4% of control activity at 1uM
- BLK (BLK proto-oncogene, Src family tyrosine kinase): 0.1% of control activity at 1uM
- BMP2K: 1.8% of control activity at 1uM
- BMX (BMX non-receptor tyrosine kinase): 5.0% of control activity at 1uM
- BTK: 2.0% of control activity at 1uM
- CAMK1: 2.8% of control activity at 1uM
- CAMK1D: 2.2% of control activity at 1uM
- CDK17: 12.0% of control activity at 1uM
- CHEK1: 14.0% of control activity at 1uM
- CHUK: 2.2% of control activity at 1uM
- CIT: 4.7% of control activity at 1uM
- CLK1 (CDC like kinase 1): 1.4% of control activity at 1uM
- CLK2: 9.1% of control activity at 1uM
- CLK3: 5.3% of control activity at 1uM
- CLK4: 1.9% of control activity at 1uM
- COQ8A: 14.0% of control activity at 1uM
- COQ8B: 0.0% of control activity at 1uM
- CSF1R: 0.0% of control activity at 1uM
- CSK: 2.2% of control activity at 1uM
- CSNK2A1: 6.4% of control activity at 1uM
- CSNK2A2: 1.9% of control activity at 1uM
- DAPK1: 0.9% of control activity at 1uM
- DAPK2: 2.2% of control activity at 1uM
- DAPK3: 1.2% of control activity at 1uM
- DCLK1: 7.2% of control activity at 1uM
- DCLK3: 1.0% of control activity at 1uM
- DDR1: 0.0% of control activity at 1uM
- DDR2: 2.3% of control activity at 1uM
- DMPK: 6.8% of control activity at 1uM
- DYRK1B: 14.0% of control activity at 1uM
- EGFR: 5.0% of control activity at 1uM; 2.3% of control activity at 1uM; 2.7% of control activity at 1uM; 0.8% of control activity at 1uM
- EIF2AK2: 4.2% of control activity at 1uM
- EIF2AK4: 0.2% of control activity at 1uM
- EPHA1: 1.9% of control activity at 1uM
- EPHA2: 5.1% of control activity at 1uM
- EPHA3: 12.0% of control activity at 1uM
- EPHA4: 12.0% of control activity at 1uM
- EPHA5: 4.6% of control activity at 1uM
- EPHA6: 5.2% of control activity at 1uM
- EPHA7: 0.1% of control activity at 1uM
- EPHA8: 6.3% of control activity at 1uM
- EPHB1: 0.2% of control activity at 1uM
- ERBB4: 6.3% of control activity at 1uM
- FER: 1.7% of control activity at 1uM
- FES: 2.6% of control activity at 1uM
- FGFR1: 0.0% of control activity at 1uM
- FGFR2: 1.4% of control activity at 1uM
- FGFR3: 0.6% of control activity at 1uM; 1.0% of control activity at 1uM
- FGFR4 (fibroblast growth factor receptor 4): 0.3% of control activity at 1uM
- FGR: 1.6% of control activity at 1uM
- FLT1: 0.1% of control activity at 1uM
- FLT3: 0.1% of control activity at 1uM; 0.0% of control activity at 1uM; 0.8% of control activity at 1uM
- FLT4: 0.0% of control activity at 1uM
- FRK: 1.6% of control activity at 1uM
- FYN: 1.0% of control activity at 1uM
- GAK (cyclin G associated kinase): 5.9% of control activity at 1uM
- GSK3A: 13.0% of control activity at 1uM
- HCK: 0.5% of control activity at 1uM
- HIPK1: 9.2% of control activity at 1uM
- IGF1R: 2.4% of control activity at 1uM
- IKBKB: 2.0% of control activity at 1uM
- IKBKE: 2.7% of control activity at 1uM
- INSRR: 9.2% of control activity at 1uM
- IRAK3: 0.4% of control activity at 1uM
- ITK: 4.2% of control activity at 1uM
- JAK1: 0.2% of control activity at 1uM
- JAK2: 0.4% of control activity at 1uM
- JAK3: 0.8% of control activity at 1uM
- KDR: 0.2% of control activity at 1uM
- KIT: 0.0% of control activity at 1uM; 0.1% of control activity at 1uM; 3.0% of control activity at 1uM; 0.2% of control activity at 1uM
- LCK: 0.1% of control activity at 1uM
- LIMK1: 6.2% of control activity at 1uM
- LIMK2: 9.6% of control activity at 1uM
- LTK: 1.4% of control activity at 1uM
- LYN: 1.5% of control activity at 1uM
- MAP2K1: 15.0% of control activity at 1uM
- MAP2K3: 5.4% of control activity at 1uM
- MAP2K4: 6.0% of control activity at 1uM
- MAP2K6 (mitogen-activated protein kinase kinase 6): 6.1% of control activity at 1uM
- MAP3K10: 0.0% of control activity at 1uM
- MAP3K11: 0.2% of control activity at 1uM
- MAP3K3: 2.4% of control activity at 1uM
- MAP3K4 (mitogen-activated protein kinase kinase kinase 4): 13.0% of control activity at 1uM
- MAP3K7: 0.2% of control activity at 1uM
- MAP3K9: 0.2% of control activity at 1uM
- MAP4K1: 14.0% of control activity at 1uM
- MAP4K3: 13.0% of control activity at 1uM
- MAPK10: 11.0% of control activity at 1uM
- MAPK12: 7.5% of control activity at 1uM
- MAPK13: 0.0% of control activity at 1uM
- MAPK15: 2.7% of control activity at 1uM
- MAPK8: 0.0% of control activity at 1uM
- MAPK9: 11.0% of control activity at 1uM
- MARK1: 2.0% of control activity at 1uM
- MARK2: 5.5% of control activity at 1uM
- MARK3: 7.2% of control activity at 1uM
- MARK4: 0.7% of control activity at 1uM
- MELK: 11.0% of control activity at 1uM
- MERTK: 0.3% of control activity at 1uM
- MET: 1.0% of control activity at 1uM
- MINK1 (misshapen like kinase 1): 15.0% of control activity at 1uM
- MKNK1: 0.2% of control activity at 1uM
- MKNK2: 0.0% of control activity at 1uM
- MST1R (macrophage stimulating 1 receptor): 0.0% of control activity at 1uM
- MUSK (muscle associated receptor tyrosine kinase): 0.2% of control activity at 1uM
- MYLK4: 4.4% of control activity at 1uM
- NEK1: 1.2% of control activity at 1uM
- NEK2: 6.1% of control activity at 1uM
- NEK5: 0.1% of control activity at 1uM
- NEK6 (NIMA related kinase 6): 0.0% of control activity at 1uM
- NEK7: 0.8% of control activity at 1uM
- NEK9: 0.7% of control activity at 1uM
- NTRK1 (neurotrophic receptor tyrosine kinase 1): 4.5% of control activity at 1uM
- NTRK2: 4.8% of control activity at 1uM
- NTRK3: 7.0% of control activity at 1uM
- NUAK1: 0.9% of control activity at 1uM
- NUAK2: 3.0% of control activity at 1uM
- PAK1 (p21 (RAC1) activated kinase 1): 10.0% of control activity at 1uM
- PAK3: 2.2% of control activity at 1uM
- PAK4: 3.4% of control activity at 1uM
- PAK5: 0.7% of control activity at 1uM
- PAK6: 4.1% of control activity at 1uM
- PDGFRA: 0.2% of control activity at 1uM
- PDGFRB: 0.0% of control activity at 1uM
- PDPK1: 4.6% of control activity at 1uM
- PHKG2: 14.0% of control activity at 1uM
- PIP4K2B (phosphatidylinositol-5-phosphate 4-kinase type 2 beta): 8.2% of control activity at 1uM
- PIP5K1A: 4.3% of control activity at 1uM
- PKN1: 1.8% of control activity at 1uM
- PKN2: 12.0% of control activity at 1uM
- PLK1: 6.4% of control activity at 1uM
- PLK3: 0.0% of control activity at 1uM
- PLK4 (polo like kinase 4): 1.5% of control activity at 1uM
- PRKAA1: 2.6% of control activity at 1uM
- PRKAA2: 2.4% of control activity at 1uM
- PRKACA: 1.8% of control activity at 1uM
- PRKACB: 1.4% of control activity at 1uM
- PRKG2: 6.8% of control activity at 1uM
- PTK2: 0.4% of control activity at 1uM
- PTK2B: 0.3% of control activity at 1uM
- PTK6: 5.6% of control activity at 1uM
- RET: 0.0% of control activity at 1uM
- RIOK1: 0.9% of control activity at 1uM
- RIOK3 (RIO kinase 3): 0.9% of control activity at 1uM
- RIPK2: 7.8% of control activity at 1uM
- ROCK2: 6.8% of control activity at 1uM
- ROS1: 0.2% of control activity at 1uM
- RPS6KA1: 0.9% of control activity at 1uM
- RPS6KA4: 0.5% of control activity at 1uM
- RPS6KA5 (ribosomal protein S6 kinase A5): 9.0% of control activity at 1uM
- SBK3: 1.6% of control activity at 1uM
- SIK1: 0.1% of control activity at 1uM
- SIK2: 5.5% of control activity at 1uM
- SLK: 0.1% of control activity at 1uM
- SRC: 0.0% of control activity at 1uM
- SRPK1: 0.5% of control activity at 1uM
- SRPK3 (SRSF protein kinase 3): 9.4% of control activity at 1uM
- STK10: 0.4% of control activity at 1uM
- STK16: 0.2% of control activity at 1uM
- STK17A (serine/threonine kinase 17a): 0.1% of control activity at 1uM
- STK17B: 0.9% of control activity at 1uM
- STK25: 12.0% of control activity at 1uM
- STK33: 1.6% of control activity at 1uM
- STK35: 12.0% of control activity at 1uM
- STK36: 1.4% of control activity at 1uM
- SYK: 0.3% of control activity at 1uM
- TAOK1: 8.7% of control activity at 1uM
- TEC: 1.4% of control activity at 1uM
- TEK: 0.5% of control activity at 1uM
- TGFBR2: 3.6% of control activity at 1uM
- TIE1: 0.3% of control activity at 1uM
- TLK1: 10.0% of control activity at 1uM
- TLK2: 7.4% of control activity at 1uM
- TNK1: 0.1% of control activity at 1uM
- TNK2: 0.3% of control activity at 1uM
- TNNI3K: 1.9% of control activity at 1uM
- TSSK1B: 3.0% of control activity at 1uM
- TXK: 2.4% of control activity at 1uM
- TYK2: 0.0% of control activity at 1uM
- ULK1: 0.2% of control activity at 1uM
- ULK2: 4.6% of control activity at 1uM
- ULK3: 0.0% of control activity at 1uM
- WEE1: 7.8% of control activity at 1uM
- WEE2: 1.6% of control activity at 1uM
- YES1: 1.2% of control activity at 1uM
- ZAP70: 0.0% of control activity at 1uM
